Organism: Homo sapiens
Source: TransmiR v3, ChIP-seq

Level 1: binding at a predicted promoter (302):
hsa-let-7a-1, hsa-let-7a-2, hsa-let-7d, hsa-let-7e, hsa-let-7f-1, hsa-mir-100, hsa-mir-101-1, hsa-mir-10392, hsa-mir-10393, hsa-mir-10394, hsa-mir-10395, hsa-mir-10396a, hsa-mir-10396b, hsa-mir-10397, hsa-mir-10398, hsa-mir-10400, hsa-mir-10401, hsa-mir-10525, hsa-mir-10526, hsa-mir-10a, hsa-mir-11399, hsa-mir-11401, hsa-mir-1183, hsa-mir-1184-1, hsa-mir-1205,
hsa-mir-1206, hsa-mir-1207, hsa-mir-1208, hsa-mir-12119, hsa-mir-12121, hsa-mir-12122, hsa-mir-12124, hsa-mir-12127, hsa-mir-12128, hsa-mir-12129, hsa-mir-12130, hsa-mir-12136, hsa-mir-1224, hsa-mir-1225, hsa-mir-1228, hsa-mir-1234, hsa-mir-1249, hsa-mir-1257, hsa-mir-125a, hsa-mir-125b-1, hsa-mir-1271, hsa-mir-1277, hsa-mir-128-1, hsa-mir-129-2, hsa-mir-1301,
hsa-mir-1302-10, hsa-mir-1302-2, hsa-mir-1302-3, hsa-mir-1306, hsa-mir-132, hsa-mir-139, hsa-mir-141, hsa-mir-146b, hsa-mir-1470, hsa-mir-151b, hsa-mir-152, hsa-mir-1538, hsa-mir-15a, hsa-mir-16-1, hsa-mir-181a-2, hsa-mir-181b-2, hsa-mir-181c, hsa-mir-181d, hsa-mir-182, hsa-mir-1843, hsa-mir-185, hsa-mir-190a, hsa-mir-192, hsa-mir-193b, hsa-mir-194-2,
hsa-mir-195, hsa-mir-197, hsa-mir-200c, hsa-mir-211, hsa-mir-212, hsa-mir-218-2, hsa-mir-219a-1, hsa-mir-23a, hsa-mir-23b, hsa-mir-24-1, hsa-mir-24-2, hsa-mir-2682, hsa-mir-26a-1, hsa-mir-26b, hsa-mir-27a, hsa-mir-27b, hsa-mir-3124, hsa-mir-3134, hsa-mir-3143, hsa-mir-3155a, hsa-mir-3155b, hsa-mir-3158-2, hsa-mir-3160-1, hsa-mir-3178, hsa-mir-3179-2,
hsa-mir-3179-3, hsa-mir-3180-1, hsa-mir-3180-2, hsa-mir-3180-3, hsa-mir-3180-4, hsa-mir-3180-5, hsa-mir-3183, hsa-mir-3184, hsa-mir-3185, hsa-mir-3188, hsa-mir-3190, hsa-mir-3200, hsa-mir-330, hsa-mir-335, hsa-mir-33b, hsa-mir-3529, hsa-mir-3605, hsa-mir-3609, hsa-mir-3613, hsa-mir-3615, hsa-mir-3618, hsa-mir-3619, hsa-mir-3621, hsa-mir-3648-1, hsa-mir-3648-2,
hsa-mir-3649, hsa-mir-365a, hsa-mir-3661, hsa-mir-3665, hsa-mir-3671, hsa-mir-3678, hsa-mir-3679, hsa-mir-3688-2, hsa-mir-3714, hsa-mir-371b, hsa-mir-3913-1, hsa-mir-3913-2, hsa-mir-3917, hsa-mir-3919, hsa-mir-3928, hsa-mir-3943, hsa-mir-4252, hsa-mir-4256, hsa-mir-4296, hsa-mir-4313, hsa-mir-4314, hsa-mir-4315-1, hsa-mir-4315-2, hsa-mir-4316, hsa-mir-4323,
hsa-mir-4421, hsa-mir-4425, hsa-mir-4437, hsa-mir-4442, hsa-mir-4473, hsa-mir-4474, hsa-mir-4477a, hsa-mir-4478, hsa-mir-4488, hsa-mir-4489, hsa-mir-4492, hsa-mir-4496, hsa-mir-4499, hsa-mir-4505, hsa-mir-4508, hsa-mir-4516, hsa-mir-4519, hsa-mir-451b, hsa-mir-4521, hsa-mir-4522, hsa-mir-4526, hsa-mir-4530, hsa-mir-4632, hsa-mir-4638, hsa-mir-4656,
hsa-mir-4659b, hsa-mir-4660, hsa-mir-4664, hsa-mir-4665, hsa-mir-4666a, hsa-mir-4667, hsa-mir-4669, hsa-mir-4672, hsa-mir-4677, hsa-mir-4678, hsa-mir-4687, hsa-mir-4710, hsa-mir-4712, hsa-mir-4736, hsa-mir-4737, hsa-mir-4739, hsa-mir-4746, hsa-mir-4747, hsa-mir-4751, hsa-mir-4754, hsa-mir-4757, hsa-mir-4762, hsa-mir-4772, hsa-mir-4783, hsa-mir-4794,
hsa-mir-4795, hsa-mir-4797, hsa-mir-4800, hsa-mir-4802, hsa-mir-497, hsa-mir-5003, hsa-mir-5004, hsa-mir-5087, hsa-mir-5093, hsa-mir-511, hsa-mir-5188, hsa-mir-5190, hsa-mir-5194, hsa-mir-548aa-2, hsa-mir-548ay, hsa-mir-548d-2, hsa-mir-548f-3, hsa-mir-548o, hsa-mir-548v, hsa-mir-551b, hsa-mir-563, hsa-mir-564, hsa-mir-568, hsa-mir-5684, hsa-mir-5692c-2,
hsa-mir-5693, hsa-mir-5696, hsa-mir-5698, hsa-mir-5703, hsa-mir-5707, hsa-mir-5708, hsa-mir-571, hsa-mir-5787, hsa-mir-585, hsa-mir-6068, hsa-mir-6073, hsa-mir-6077, hsa-mir-6080, hsa-mir-6081, hsa-mir-6089-1, hsa-mir-6129, hsa-mir-6132, hsa-mir-615, hsa-mir-639, hsa-mir-642a, hsa-mir-6500, hsa-mir-6505, hsa-mir-6511a-2, hsa-mir-6513, hsa-mir-6529,
hsa-mir-661, hsa-mir-663a, hsa-mir-670, hsa-mir-6716, hsa-mir-6721, hsa-mir-6724-1, hsa-mir-6724-2, hsa-mir-6724-3, hsa-mir-6724-4, hsa-mir-6730, hsa-mir-6732, hsa-mir-6736, hsa-mir-6740, hsa-mir-6752, hsa-mir-6754, hsa-mir-6756, hsa-mir-6764, hsa-mir-6769b, hsa-mir-6770-2, hsa-mir-6773, hsa-mir-6777, hsa-mir-6782, hsa-mir-6784, hsa-mir-6796, hsa-mir-6800,
hsa-mir-6810, hsa-mir-6811, hsa-mir-6827, hsa-mir-6829, hsa-mir-6859-2, hsa-mir-6864, hsa-mir-6865, hsa-mir-6871, hsa-mir-6883, hsa-mir-6887, hsa-mir-7112, hsa-mir-7152, hsa-mir-7153, hsa-mir-759, hsa-mir-760, hsa-mir-7844, hsa-mir-7846, hsa-mir-7852, hsa-mir-7973-2, hsa-mir-7977, hsa-mir-8070, hsa-mir-8085, hsa-mir-8089, hsa-mir-9-2, hsa-mir-9-3,
hsa-mir-9903, hsa-mir-99b

Level 2: binding at a promoter supported by high-throughput data (558):
hsa-let-7a-3, hsa-let-7b, hsa-let-7g, hsa-let-7i, hsa-mir-101-2, hsa-mir-103a-1, hsa-mir-103a-2, hsa-mir-106b, hsa-mir-1180, hsa-mir-1181, hsa-mir-1200, hsa-mir-1204, hsa-mir-1226, hsa-mir-1227, hsa-mir-1229, hsa-mir-1233-1, hsa-mir-1233-2, hsa-mir-1236, hsa-mir-1238, hsa-mir-1244-1, hsa-mir-1248, hsa-mir-1253, hsa-mir-1254-1, hsa-mir-1255b-2, hsa-mir-1273c,
hsa-mir-1273d, hsa-mir-1278, hsa-mir-1281, hsa-mir-1284, hsa-mir-1286, hsa-mir-1287, hsa-mir-1288, hsa-mir-1289-1, hsa-mir-1290, hsa-mir-1291, hsa-mir-1292, hsa-mir-1293, hsa-mir-1294, hsa-mir-1296, hsa-mir-1302-11, hsa-mir-1302-4, hsa-mir-1302-5, hsa-mir-1303, hsa-mir-1304, hsa-mir-1307, hsa-mir-130b, hsa-mir-1322, hsa-mir-1343, hsa-mir-144, hsa-mir-147b,
hsa-mir-148b, hsa-mir-151a, hsa-mir-153-2, hsa-mir-1537, hsa-mir-1539, hsa-mir-15b, hsa-mir-16-2, hsa-mir-17, hsa-mir-1825, hsa-mir-186, hsa-mir-187, hsa-mir-18a, hsa-mir-1909, hsa-mir-191, hsa-mir-1913, hsa-mir-1914, hsa-mir-196a-1, hsa-mir-1976, hsa-mir-19a, hsa-mir-19b-1, hsa-mir-20a, hsa-mir-21, hsa-mir-210, hsa-mir-2110, hsa-mir-22,
hsa-mir-2276, hsa-mir-2277, hsa-mir-2278, hsa-mir-2467, hsa-mir-25, hsa-mir-26a-2, hsa-mir-2861, hsa-mir-2909, hsa-mir-301a, hsa-mir-301b, hsa-mir-3064, hsa-mir-30b, hsa-mir-30c-1, hsa-mir-30d, hsa-mir-30e, hsa-mir-3115, hsa-mir-3121, hsa-mir-3122, hsa-mir-3125, hsa-mir-3127, hsa-mir-3128, hsa-mir-3130-2, hsa-mir-3132, hsa-mir-3133, hsa-mir-3135a,
hsa-mir-3136, hsa-mir-3137, hsa-mir-3138, hsa-mir-3139, hsa-mir-3140, hsa-mir-3146, hsa-mir-3150a, hsa-mir-3153, hsa-mir-3157, hsa-mir-3158-1, hsa-mir-3162, hsa-mir-3163, hsa-mir-3164, hsa-mir-3165, hsa-mir-3173, hsa-mir-3175, hsa-mir-3176, hsa-mir-3177, hsa-mir-3179-1, hsa-mir-3179-4, hsa-mir-3181, hsa-mir-3189, hsa-mir-3192, hsa-mir-3198-2, hsa-mir-3199-2,
hsa-mir-32, hsa-mir-320a, hsa-mir-320b-2, hsa-mir-324, hsa-mir-326, hsa-mir-339, hsa-mir-33a, hsa-mir-340, hsa-mir-3607, hsa-mir-361, hsa-mir-3610, hsa-mir-3611, hsa-mir-3614, hsa-mir-3620, hsa-mir-3651, hsa-mir-3652, hsa-mir-3653, hsa-mir-3654, hsa-mir-3655, hsa-mir-3656, hsa-mir-3657, hsa-mir-3659, hsa-mir-3662, hsa-mir-3667, hsa-mir-3677,
hsa-mir-3680-1, hsa-mir-3680-2, hsa-mir-3684, hsa-mir-3691, hsa-mir-378d-2, hsa-mir-378g, hsa-mir-3909, hsa-mir-3912, hsa-mir-3922, hsa-mir-3929, hsa-mir-3939, hsa-mir-3940, hsa-mir-3942, hsa-mir-3944, hsa-mir-3960, hsa-mir-3973, hsa-mir-423, hsa-mir-425, hsa-mir-4258, hsa-mir-4263, hsa-mir-4287, hsa-mir-4292, hsa-mir-4295, hsa-mir-4306, hsa-mir-4326,
hsa-mir-4329, hsa-mir-4422, hsa-mir-4424, hsa-mir-4434, hsa-mir-4435-1, hsa-mir-4435-2, hsa-mir-4438, hsa-mir-4440, hsa-mir-4441, hsa-mir-4444-1, hsa-mir-4448, hsa-mir-4449, hsa-mir-4452, hsa-mir-4453, hsa-mir-4457, hsa-mir-4458, hsa-mir-4459, hsa-mir-4461, hsa-mir-4467, hsa-mir-4469, hsa-mir-4470, hsa-mir-4479, hsa-mir-4480, hsa-mir-4482, hsa-mir-4485,
hsa-mir-4498, hsa-mir-449a, hsa-mir-449b, hsa-mir-449c, hsa-mir-4503, hsa-mir-4504, hsa-mir-4511, hsa-mir-4512, hsa-mir-4515, hsa-mir-4517, hsa-mir-4518, hsa-mir-451a, hsa-mir-4523, hsa-mir-4525, hsa-mir-4533, hsa-mir-4534, hsa-mir-454, hsa-mir-455, hsa-mir-4633, hsa-mir-4639, hsa-mir-4641, hsa-mir-4642, hsa-mir-4644, hsa-mir-4646, hsa-mir-4647,
hsa-mir-4648, hsa-mir-4651, hsa-mir-4653, hsa-mir-4655, hsa-mir-4657, hsa-mir-4658, hsa-mir-4659a, hsa-mir-4663, hsa-mir-4668, hsa-mir-4680, hsa-mir-4684, hsa-mir-4685, hsa-mir-4688, hsa-mir-4690, hsa-mir-4695, hsa-mir-4698, hsa-mir-4706, hsa-mir-4707, hsa-mir-4709, hsa-mir-4714, hsa-mir-4720, hsa-mir-4721, hsa-mir-4723, hsa-mir-4727, hsa-mir-4730,
hsa-mir-4731, hsa-mir-4732, hsa-mir-4738, hsa-mir-4741, hsa-mir-4744, hsa-mir-4745, hsa-mir-4748, hsa-mir-4749, hsa-mir-4750, hsa-mir-4753, hsa-mir-4755, hsa-mir-4761, hsa-mir-4763, hsa-mir-4769, hsa-mir-4771-2, hsa-mir-4774, hsa-mir-4775, hsa-mir-4779, hsa-mir-4781, hsa-mir-4782, hsa-mir-4784, hsa-mir-4786, hsa-mir-4793, hsa-mir-4796, hsa-mir-4804,
hsa-mir-484, hsa-mir-486-1, hsa-mir-491, hsa-mir-4999, hsa-mir-499a, hsa-mir-5000, hsa-mir-5001, hsa-mir-5006, hsa-mir-5009, hsa-mir-5010, hsa-mir-5047, hsa-mir-505, hsa-mir-5088, hsa-mir-5089, hsa-mir-5090, hsa-mir-5091, hsa-mir-5094, hsa-mir-5096, hsa-mir-5187, hsa-mir-5192, hsa-mir-544b, hsa-mir-548a-3, hsa-mir-548ac, hsa-mir-548ag-2, hsa-mir-548al,
hsa-mir-548am, hsa-mir-548an, hsa-mir-548aq, hsa-mir-548ar, hsa-mir-548as, hsa-mir-548at, hsa-mir-548aw, hsa-mir-548b, hsa-mir-548d-1, hsa-mir-548e, hsa-mir-548h-3, hsa-mir-548k, hsa-mir-548l, hsa-mir-548n, hsa-mir-548o-2, hsa-mir-548p, hsa-mir-548s, hsa-mir-548u, hsa-mir-550a-1, hsa-mir-550a-2, hsa-mir-553, hsa-mir-554, hsa-mir-555, hsa-mir-558, hsa-mir-5582,
hsa-mir-5584, hsa-mir-5585, hsa-mir-5587, hsa-mir-5588, hsa-mir-562, hsa-mir-569, hsa-mir-5690, hsa-mir-5695, hsa-mir-5697, hsa-mir-5706, hsa-mir-576, hsa-mir-579, hsa-mir-580, hsa-mir-581, hsa-mir-583, hsa-mir-584, hsa-mir-586, hsa-mir-588, hsa-mir-589, hsa-mir-590, hsa-mir-591, hsa-mir-593, hsa-mir-595, hsa-mir-597, hsa-mir-598,
hsa-mir-601, hsa-mir-607, hsa-mir-6070, hsa-mir-6079, hsa-mir-608, hsa-mir-6084, hsa-mir-609, hsa-mir-611, hsa-mir-612, hsa-mir-6124, hsa-mir-6125, hsa-mir-613, hsa-mir-6133, hsa-mir-614, hsa-mir-616, hsa-mir-619, hsa-mir-620, hsa-mir-621, hsa-mir-623, hsa-mir-624, hsa-mir-625, hsa-mir-626, hsa-mir-627, hsa-mir-628, hsa-mir-629,
hsa-mir-630, hsa-mir-632, hsa-mir-635, hsa-mir-636, hsa-mir-637, hsa-mir-638, hsa-mir-640, hsa-mir-641, hsa-mir-643, hsa-mir-644a, hsa-mir-646, hsa-mir-647, hsa-mir-648, hsa-mir-6501, hsa-mir-6502, hsa-mir-6504, hsa-mir-6506, hsa-mir-6508, hsa-mir-6509, hsa-mir-6511a-1, hsa-mir-6511b-1, hsa-mir-6511b-2, hsa-mir-6512, hsa-mir-6514, hsa-mir-6515,
hsa-mir-6516, hsa-mir-658, hsa-mir-659, hsa-mir-664a, hsa-mir-664b, hsa-mir-671, hsa-mir-6719, hsa-mir-6726, hsa-mir-6727, hsa-mir-6728, hsa-mir-6729, hsa-mir-6733, hsa-mir-6734, hsa-mir-6735, hsa-mir-6737, hsa-mir-6739, hsa-mir-6741, hsa-mir-6743, hsa-mir-6748, hsa-mir-6749, hsa-mir-6750, hsa-mir-6751, hsa-mir-6753, hsa-mir-6755, hsa-mir-6758,
hsa-mir-6759, hsa-mir-6761, hsa-mir-6762, hsa-mir-6763, hsa-mir-6766, hsa-mir-6767, hsa-mir-6768, hsa-mir-6769a, hsa-mir-6770-1, hsa-mir-6770-3, hsa-mir-6775, hsa-mir-6776, hsa-mir-6779, hsa-mir-6780a, hsa-mir-6780b, hsa-mir-6781, hsa-mir-6783, hsa-mir-6785, hsa-mir-6786, hsa-mir-6789, hsa-mir-6790, hsa-mir-6791, hsa-mir-6793, hsa-mir-6794, hsa-mir-6797,
hsa-mir-6798, hsa-mir-6799, hsa-mir-6801, hsa-mir-6802, hsa-mir-6803, hsa-mir-6804, hsa-mir-6805, hsa-mir-6806, hsa-mir-6807, hsa-mir-6816, hsa-mir-6817, hsa-mir-6819, hsa-mir-6820, hsa-mir-6821, hsa-mir-6823, hsa-mir-6824, hsa-mir-6825, hsa-mir-6826, hsa-mir-6831, hsa-mir-6832, hsa-mir-6833, hsa-mir-6834, hsa-mir-6835, hsa-mir-6836, hsa-mir-6837,
hsa-mir-6838, hsa-mir-6839, hsa-mir-6840, hsa-mir-6842, hsa-mir-6844, hsa-mir-6845, hsa-mir-6846, hsa-mir-6847, hsa-mir-6848, hsa-mir-6849, hsa-mir-6850, hsa-mir-6852, hsa-mir-6853, hsa-mir-6854, hsa-mir-6855, hsa-mir-6856, hsa-mir-6857, hsa-mir-6858, hsa-mir-6859-1, hsa-mir-6859-3, hsa-mir-6861, hsa-mir-6862-1, hsa-mir-6862-2, hsa-mir-6866, hsa-mir-6868,
hsa-mir-6869, hsa-mir-6872, hsa-mir-6873, hsa-mir-6874, hsa-mir-6877, hsa-mir-6878, hsa-mir-6879, hsa-mir-6881, hsa-mir-6882, hsa-mir-6884, hsa-mir-6885, hsa-mir-6886, hsa-mir-6889, hsa-mir-6893, hsa-mir-6894, hsa-mir-6895, hsa-mir-7-1, hsa-mir-7106, hsa-mir-7107, hsa-mir-7109, hsa-mir-7111, hsa-mir-7114, hsa-mir-7150, hsa-mir-7161, hsa-mir-744,
hsa-mir-761, hsa-mir-762, hsa-mir-769, hsa-mir-7705, hsa-mir-7851, hsa-mir-7854, hsa-mir-7855, hsa-mir-7856, hsa-mir-7974, hsa-mir-7976, hsa-mir-8055, hsa-mir-8063, hsa-mir-8072, hsa-mir-8075, hsa-mir-8077, hsa-mir-8086, hsa-mir-877, hsa-mir-921, hsa-mir-922, hsa-mir-92a-1, hsa-mir-92b, hsa-mir-93, hsa-mir-933, hsa-mir-937, hsa-mir-939,
hsa-mir-940, hsa-mir-941-1, hsa-mir-941-2, hsa-mir-941-3, hsa-mir-941-4, hsa-mir-941-5, hsa-mir-943, hsa-mir-95

Transcription factor: KLF1 (KLF transcription factor 1)
